# Golgi trans cisterna

Organism: Aspergillus nidulans FGSC A4
Source: Gene Ontology annotations
Aspect: cellular component
Evidence codes: IBA biological aspect of ancestor

The Golgi cisterna farthest from the endoplasmic reticulum; the final processing compartment through which proteins pass before exiting the Golgi apparatus; the compartment in which N-linked protein glycosylation is completed.

Genes annotated directly (1):
- ANIA_08809 (Hid1 family protein): is active in, IBA

Identifier: GO:0000138
Parent terms: is a Golgi cisterna
